Organism: Saccharomyces cerevisiae S288C
Source: Gene Ontology annotations
Aspect: biological process
Evidence codes: IMP mutant phenotype

Genes annotated directly (1):
- SPC29 (Spc29p): involved in, IMP PMID:10330408; IMP PMID:10339566

GO term: mitotic spindle pole body duplication
Any spindle pole body duplication that is involved in the mitotic cell cycle.
Identifier: GO:1903087
Synonyms: spindle pole body assembly involved in mitotic cell cycle; spindle pole body biogenesis involved in mitotic cell cycle; spindle pole body biosynthesis involved in mitotic cell cycle; spindle pole body duplication associated with nuclear envelope involved in mitotic cell cycle; spindle pole body duplication in cytoplasm involved in mitotic cell cycle; spindle pole body duplication involved in mitotic cell cycle
Parent terms: is a spindle pole body duplication; is a mitotic cell cycle process
